Organism: Caenorhabditis elegans
Source: Alliance of Genome Resources disease annotations
Evidence codes: IEA electronic annotation

Associated genes (2):
- aptf-1 (Transcription factor aptf-1): implicated via orthology, IEA based on TFAP2B (Hsa), Tfap2b (Mmu)
- aptf-2 (Transcription factor aptf-2): implicated via orthology, IEA based on Tfap2b (Mmu)

Disease: Char syndrome
A patent ductus arteriosus with facial dysmorphism and abnormal fifth digits.
Identifier: DOID:0060563
Synonyms: CHAR; Patent Ductus Arteriosus With Facial Dysmorphism And Abnormal Fifth Digits
Parent terms: is a patent ductus arteriosus; is a syndrome; is a Multiple Abnormalities
